PMC4065264-supp G3.113.009936 TableS5.xls-Down-regulated Genes MIM-Ensemble Human ID
Homo sapiens, Enrichr library Rummagene signatures

Study: PMC4065264
Set type: gene sets mined from supplementary tables of open-access papers
Resource: https://rummagene.com/

Labelled down (1471):
AAAS, AADAT, AAK1, ABCB6, ABCC5, ABCD3, ABCG2, ABHD15, ABHD4, ABI3, ABLIM3, ACAD10, ACAD11, ACAD8, ACAD9, ACADM, ACADS, ACADSB, ACADVL, ACAT1, ACBD4, ACBD7, ACCS, ACHE, ACOT13,
ACP1, ACP4, ACP5, ACP6, ACSF2, ACSS2, ACSS3, ACTR1B, ACTR6, ACYP2, ADAM28, ADAMTSL5, ADD3, ADGRF5, ADH5, ADM, ADSS1, ADTRP, AFDN, AFMID, AGA, AGBL5, AGO1, AGPAT2, AGPAT5,
AHI1, AIFM1, AIFM2, AK1, AK8, AKAP6, AKT3, ALAD, ALDH3A2, ALDH5A1, ALDH6A1, ALDH7A1, ALDOC, ALG14, ALG8, ALG9, ALKBH7, ALOX5, ALS2, ALS2CL, AMACR, ANGPTL4, ANK3, ANKRD29, ANKRD50,
ANKRD66, ANLN, AP1S1, APEH, APOE, APP, ARFIP1, ARFIP2, ARHGAP19, ARHGAP24, ARHGAP39, ARHGEF16, ARHGEF26, ARL3, ARL6, ARL6IP5, ARMC2, ARMC9, ARRDC3, ARSK, ASAP2, ASF1B, ASGR2, ASPA, ASPH,
ASPM, ATAD2, ATAD5, ATG10, ATG4A, ATG4C, ATOX1, ATP5IF1, ATP5MC1, ATP5PF, ATP5PO, ATP6V0D2, ATP8B1, ATRAID, ATXN10, AURKA, AURKB, AUTS2, B3GALNT2, B3GLCT, B4GALT2, B4GALT6, B4GAT1, B9D1, BAIAP2,
BBLN, BBS12, BBS2, BBS5, BCAM, BCAT1, BCKDHB, BCL2L14, BDH2, BET1, BGN, BICDL1, BIRC5, BLNK, BLVRA, BLVRB, BOLA1, BOLA3, BRCA1, BRCA2, BRINP1, BRIP1, BSCL2, BTBD10, BUB1B,
C1QA, C1QB, C1QC, C1QL1, C1QTNF1, CACNA1F, CADM1, CALCOCO1, CALD1, CALML4, CAMK1, CAPN5, CARMIL1, CARNS1, CARS2, CASKIN2, CAT, CAVIN1, CBLB, CBX2, CCDC14, CCDC149, CCDC152, CCDC18, CCDC28A,
CCDC34, CCDC50, CCDC88A, CCHCR1, CCL24, CCN2, CCNA2, CCNB1, CCNB2, CCNB3, CCNE1, CCNF, CCNG1, CD109, CD36, CD5L, CD68, CD84, CDC14B, CDC14C, CDC20, CDC23, CDC25A, CDC25B, CDC25C,
CDC42BPA, CDC42BPB, CDC42EP1, CDCA4, CDCA8, CDH23, CDIN1, CDK1, CDK5, CDKN2C, CDR2L, CDT1, CENPE, CENPF, CENPH, CENPI, CENPL, CENPO, CENPQ, CENPT, CENPU, CENPX, CEP164, CEP250, CEP41,
CEP44, CEP55, CEP97, CERS1, CETN3, CFAP36, CFAP53, CGREF1, CH25H, CHCHD10, CHD5, CHEK1, CHPF, CHPT1, CHST10, CHST14, CHTF18, CIAO1, CIB1, CIP2A, CISD1, CIT, CIZ1, CKAP2, CKAP5,
CKS1B, CKS2, CLASP1, CLBA1, CLCN4, CLDN12, CLDN3, CLDN4, CLSPN, CLSTN1, CLU, CLYBL, CMPK1, CNOT12, CNPY4, COL5A1, COL8A2, COMMD10, COMMD4, COPZ2, COQ10A, COQ3, COQ4, COQ5, COQ8A,
COX15, COXFA4L2, CPA3, CPM, CPPED1, CPT1B, CPT2, CRAT, CRCP, CREB3L3, CREG1, CROT, CRTAP, CRYAB, CRYBB1, CRYZ, CSE1L, CTPS1, CTSK, CTSL, CTSO, CTSV, CTTN, CXADR, CYB5A,
CYB5D2, CYB5R3, CYP20A1, CYP27A1, CYP2R1, CYP2U1, DAB2, DARS2, DBN1, DBP, DBT, DCLRE1A, DCLRE1B, DCTD, DCTN5, DCTPP1, DCXR, DDAH2, DDHD2, DDIAS, DDR1, DECR1, DECR2, DENND1B, DENND4C,
DFFA, DGKH, DHX40, DHX57, DIAPH3, DICER1, DIP2A, DIS3L, DLD, DLG5, DLGAP5, DMD, DNAAF5, DNAH9, DNAJB4, DNAJC10, DNAJC12, DNAJC15, DNAJC18, DNAL1, DNASE2, DNM1, DOCK6, DOLPP1, DPCD,
DPY30, DRC11, DRC4, DROSHA, DSC2, DSN1, DSTN, DTX4, DTYMK, DUSP15, DUSP19, DUSP7, DYNC2I1, DYNC2I2, DYNLT3, DZIP3, EBF4, EBP, EBPL, ECH1, ECHDC1, ECHDC2, ECHDC3, ECHS1, ECI1,
ECI2, ECT2, EDEM2, EDN1, EDNRB, EEF1A2, EEPD1, EFCAB11, EFCAB7, EHHADH, EIF5A2, ELF3, ELMOD2, ELOF1, EMC9, ENPP1, EPHX3, EPM2A, EPS8, EPS8L2, ERCC6L, ERI2, ERI3, ESD, ESRP2,
ETAA1, ETFA, ETFDH, ETFRF1, ETHE1, ETV1, EVPL, EXO5, F2RL2, FAABTP, FAAP100, FABP3, FABP4, FABP5, FABP5P3, FADS3, FADS6, FAH, FAIM, FAM120C, FAM161A, FAM162A, FAM171A2, FAM174A, FAM185A,
FAM219A, FAM229B, FAM234A, FAM234B, FAN1, FANCA, FANCC, FANCD2, FANCI, FASTKD2, FBXL2, FBXL6, FBXL8, FBXW4, FCGRT, FCRL1, FCRL2, FDX1, FECH, FERMT1, FGD1, FGFRL1, FH, FIG4, FIGNL1,
FILIP1L, FKBP14, FKBP3, FKBP7, FKBP9, FKTN, FLAD1, FLYWCH1, FMNL2, FMO5, FN3KRP, FOCAD, FOXO1, FPGT, FRA10AC1, FRS3, FSD1L, FUCA1, FUCA2, FUT8, FZD5, GALE, GALK2, GALM, GALT,
GARIN1A, GARIN1B, GAS6, GATM, GCC2, GCDH, GCLM, GCNT1, GCSH, GDAP1, GDE1, GDF1, GDPD5, GEM, GEN1, GET1, GFM1, GFRA2, GGACT, GGCX, GGH, GINS1, GLE1, GLP1R, GLT8D1,
GMDS, GMNN, GMPS, GNB5, GNG2, GNS, GOLGB1, GOLM2, GOLPH3L, GORASP1, GOT2, GPAM, GPC1, GPD1L, GPNMB, GPR137, GPR157, GPR180, GPR34, GPT, GPX7, GRHL3, GRSF1, GSR, GSTCD,
GSTK1, GSTO1, GSTP1, GTF2IRD1, GTPBP10, GTPBP8, GTSE1, GUF1, GUSB, H1-0, H1-10, HACD3, HACD4, HACL1, HACL2, HADH, HADHA, HADHB, HAT1, HAUS6, HCFC1R1, HCN2, HCRTR1, HDAC6, HDAC9,
HDDC3, HELLS, HEXA, HGF, HIBADH, HINT2, HIPK2, HIRIP3, HJURP, HLTF, HMBS, HMGB2, HMMR, HNMT, HOGA1, HOXB3, HOXB4, HPF1, HPS3, HS1BP3, HSD17B4, HSDL2, HSF2BP, HSPB6, HTATIP2,
HTRA1, HYKK, ICA1, ICE2, IDE, IDH1, IDH3B, IDS, IDUA, IFT122, IFT140, IFT172, IFT22, IFT38, IFT43, IFT46, IFT57, IFT74, IFTAP, IGF1, IL12RB2, IL17B, IL36A, IMMP1L, IMMP2L,
IMPA2, IMPDH2, INSR, INTS11, INTS7, INVS, IP6K3, IPO11, IQGAP3, IRS1, IRX5, ITGA2, ITGA6, ITGB5, ITPR3, IVD, JAM3, JCHAIN, KANK1, KATNB1, KCNC1, KCNN4, KDELR1, KDELR3, KIAA0319L,
KIAA0586, KIAA1614, KIF11, KIF14, KIF15, KIF18A, KIF18B, KIF1B, KIF20A, KIF22, KIF27, KIF2C, KIF3C, KIFAP3, KIFC1, KLHDC1, KLHL9, KNSTRN, KNTC1, KPNA2, KRT7, KRT79, L2HGDH, L3HYPDH, LACTB2,
LAMA3, LAMA5, LAMB2, LAMC1, LANCL1, LAT, LATS1, LBH, LDAH, LDLRAP1, LEPROT, LGALS1, LGALS3, LGALSL, LGMN, LHPP, LIAS, LIG1, LIMA1, LIMS2, LIN9, LINS1, LIPA, LMAN2L, LMCD1,
LNP1, LNX2, LPAR2, LPAR5, LPCAT3, LPIN3, LRBA, LRP3, LRR1, LRRC20, LRRC28, LRRC40, LRRC66, LRRC71, LRRN4CL, LRSAM1, LSM3, LTA4H, LTBP2, LXN, LYPD3, LYPD5, LYPLAL1, LYRM2, LYRM7,
LZTFL1, MAGED1, MAGED2, MAGEH1, MAN1C1, MAN2C1, MANSC1, MAP2, MAP3K21, MAPKBP1, MAPRE3, MARCHF2, MBD4, MBIP, MBLAC1, MBNL2, MBNL3, MCCC1, MCCC2, MCFD2, MCM10, MCM2, MCM3, MCM5, MCM6,
MCOLN1, MCRIP2, MCTS1, MCUR1, MDH1, MDH2, MEA1, MEGF8, MEIS1, MELK, METTL15, METTL15P1, METTL17, METTL18, METTL5, METTL8, MGME1, MGST2, MGST3, MICAL3, MIF, MIGA1, MIMS2, MINK1, MINPP1,
MIS18BP1, MKI67, MKS1, MLYCD, MMD, MMP14, MMP19, MMP9, MMS22L, MMUT, MND1, MOGAT1, MORN2, MORN4, MOSPD1, MPC2, MPHOSPH9, MPI, MPND, MPO, MPPE1, MRAS, MRPL10, MRPL11, MRPL18,
MRPL19, MRPL2, MRPL22, MRPL3, MRPL39, MRPL48, MRPL51, MRPL9, MRPS23, MSH2, MSH6, MSR1, MSRA, MSRB2, MTA3, MTHFD1, MTHFSD, MTMR1, MTMR11, MTR, MTRES1, MTURN, MTUS1, MTX3, MVB12A,
MYCBPAP, MYH14, MYL9, MYO1B, MYO1D, MYO1E, MYO1G, MYO6, N4BP2, NAAA, NACAD, NADK2, NANS, NASP, NAXE, NCAPD3, NCAPG, NCAPG2, NCDN, NCEH1, NCKIPSD, NDC1, NDC80, NDRG2, NDRG3,
NDST1, NDUFA10, NDUFA5, NDUFA8, NDUFAF1, NDUFAF2, NDUFB6, NDUFS1, NDUFS2, NDUFS5, NDUFV1, NECAB3, NEDD1, NEK1, NEK3, NENF, NEU3, NFU1, NHSL3, NIPA1, NIPSNAP1, NIPSNAP2, NIPSNAP3A, NIPSNAP3B, NKAP,
NKG7, NLGN2, NLRX1, NME4, NMRAL1, NNT, NOXA1, NPL, NQO1, NR2F6, NRTN, NSD2, NSUN6, NT5DC2, NT5DC3, NT5M, NTN4, NUBPL, NUCB2, NUCKS1, NUDT12, NUDT13, NUDT14, NUDT19, NUDT22,
NUF2, NUMBL, NUP35, NUP43, NXN, NYNRIN, OCIAD2, ODAD3, ODF2L, OGG1, OMA1, ORMDL2, OSBPL1A, OSBPL7, OXCT1, OXSM, OXT, P2RX3, P2RX7, P4HA2, P4HTM, PABPC4, PACC1, PACRGL, PACS1,
PAICS, PALB2, PAPPA, PARD6G, PARK7, PARP1, PARP2, PARVB, PASK, PBX4, PCBD1, PCCA, PCCB, PCDHGC3, PCLAF, PCP4L1, PCTP, PCYOX1, PCYOX1L, PDE1B, PDE4DIP, PDE7B, PDE9A, PDGFB, PDHB,
PDK2, PDK4, PDLIM4, PDLIM5, PEAR1, PEBP1, PECR, PERM1, PFAS, PFN2, PGAP6, PGD, PGM1, PGM2L1, PGPEP1, PHC1, PHF14, PHGDH, PHOSPHO1, PHPT1, PIGK, PIGQ, PIGS, PIK3R2, PIR,
PITHD1, PKIG, PKP3, PKP4, PLA2G12A, PLA2G15, PLA2R1, PLCB4, PLCD1, PLCG1, PLD2, PLD3, PLEKHA6, PLEKHA8, PLEKHA8P1, PLEKHN1, PLGRKT, PLIN2, PLIN3, PLK4, PLOD2, PLPP1, PLPP3, PLS3, PLXDC1,
PM20D1, PMM1, PMP22, PNPLA2, POC1A, POC1B, POGLUT1, POGLUT2, POGLUT3, POLA1, POLD2, POLE, POLE2, POLQ, POLR2G, POMGNT1, PON2, PPA2, PPARA, PPARG, PPBP, PPDPF, PPEF1, PPIL3, PPL,
PPM1K, PPP1R13L, PPP1R16A, PPP1R21, PPP1R26, PPP1R3C, PPP2R5D, PPP3CC, PRADC1, PRC1, PRCP, PRDX1, PRDX2, PRDX3, PREPL, PRIM1, PRKAR2B, PRKCA, PRR12, PRXL2A, PRXL2B, PRXL2C, PSD3, PSMB5, PSMD5,
PSMG4, PTDSS1, PTER, PTGR3, PTK7, PTOV1, PTPN21, PTPN4, PTPRF, PTPRK, PWP1, PYROXD2, PYURF, QDPR, QPCTL, R3HCC1, RAB30, RAB38, RAB3IL1, RAB42, RABAC1, RABGGTA, RACGAP1, RAD18, RAD50,
RAD51, RAD51B, RAD54L, RALBP1, RALGAPA1, RALGPS1, RALGPS2, RANBP6, RANGRF, RAPGEF3, RARRES1, RASGRP1, RASGRP3, RASL10A, RASSF8, RBBP9, RBFOX2, RBL1, RBM11, RBMS2, RCN1, RECQL5, REPS2, REX1BD, REXO2,
REXO5, RFC2, RFC3, RFC4, RFWD3, RGN, RGS12, RGS20, RHOBTB3, RILPL1, RIMKLA, RINT1, RNASE1, RNASEH2A, RNASEH2C, RND2, RNF128, RNF130, RNF170, RNF214, RNPEP, RORA, RPA1, RPA3, RPAP1,
RPGRIP1L, RRAS2, RRM1, RRM2, RSPO1, RSU1, RTL5, RTN4, RTN4IP1, RTRAF, RUFY2, RUNX2, RUSC2, S100A2, SAAL1, SACK1H, SAT2, SAXO6, SBF2, SCAMP5, SCARB2, SCCPDH, SCIN, SCMH1, SCN8A,
SCOC, SDC1, SDHB, SEC24D, SEC31B, SEMA3A, SEPTIN1, SEPTIN10, SEPTIN8, SERGEF, SERPINH1, SESN1, SESN3, SETD4, SFT2D2, SFXN3, SFXN5, SGCA, SGCB, SGO1, SH3RF3, SH3TC2, SHCBP1, SHF, SHISA4,
SHMT2, SHPK, SIL1, SIRT5, SKAP1, SLC17A5, SLC1A3, SLC22A23, SLC25A13, SLC25A2, SLC25A20, SLC25A30, SLC25A35, SLC25A4, SLC26A1, SLC27A5, SLC29A1, SLC2A8, SLC31A1, SLC33A2, SLC35A1, SLC38A12, SLC38A6, SLC38A9, SLC39A11,
SLC40A1, SLC41A3, SLC43A3, SLC45A3, SLC48A1, SLC50A1, SLC67A1, SLC6A12, SLC7A8, SLC9A9, SLF1, SLX4IP, SMARCA1, SMARCAD1, SMC1A, SMC2, SMC4, SMIM1, SMOX, SMPD3, SMYD4, SNAPIN, SNCB, SNTA1, SNTB1,
SNX7, SORBS3, SORD, SOX4, SPA17, SPAST, SPATA20, SPATS2L, SPC25, SPDL1, SPECC1L, SPEM1, SPG21, SPIC, SPICE1, SPNS2, SPOCK2, SPP1, SPR, SPTBN1, SPTBN2, SPTBN4, SRBD1, SRD5A1, SRGAP1,
SRL, SRM, SRP14, SSR3, ST14, ST3GAL5, ST8SIA5, STAB1, STAP1, STAR, STARD6, STARD7, STK36, STMN1, STMP1, STN1, STON2, STRIP2, STX12, STXBP6, SUCLG1, SUMF2, SUV39H1, SVBP, SYCE2,
SYNGAP1, SYNGR1, TACR2, TAF7, TANC1, TARBP1, TARBP2, TBC1D16, TBC1D19, TBCB, TBCCD1, TBCD, TBCEL, TBCK, TC2N, TCAF1, TCAIM, TCEAL8, TCF19, TCHP, TCP11L1, TCTA, TCTN1, TCTN2, TDP1,
TENT5B, TEX35, TFAP4, TGDS, TGFBR3, THBD, THBS2, THRA, THRB, THYN1, TICRR, TINAGL1, TIPRL, TJP3, TK1, TLCD3B, TM4SF1, TM7SF3, TMCC3, TMED3, TMED4, TMEM106B, TMEM106C, TMEM109, TMEM132B,
TMEM134, TMEM144, TMEM147, TMEM14A, TMEM161A, TMEM201, TMEM205, TMEM209, TMEM215, TMEM25, TMEM26, TMEM37, TMEM51, TMEM62, TMEM8B, TMEM9, TMLHE, TMPO, TMTC1, TMTC3, TMX3, TNFRSF11A, TNFRSF21, TNFSF18, TNPO1,
TONSL, TOP2A, TP53I13, TPD52, TPK1, TPX2, TRAF5, TRAPPC1, TREM2, TREML1, TRIM2, TRIM45, TRIM47, TRIM59, TRIP13, TROAP, TRPM2, TRPV2, TSEN15, TSLIG3A, TSPAN11, TSPAN12, TSPAN4, TSPOAP1, TSPYL2,
TST, TTBK2, TTC21B, TTC39A, TTC7B, TTC8, TTC9, TTF2, TTLL4, TTYH1, TUBA1A, TUBA1B, TUBAL3, TUBB, TUBB2A, TUBB2B, TUBB3, TUBB4A, TUBB6, TUBG1, TUBG2, TUBGCP4, TUFM, TUSC1, TUT4,
TWSG1, TXNRD3, TYMS, UACA, UAP1L1, UBASH3B, UBE2C, UBE2T, UBQLN4, UBXN11, ULK2, UNC119, UNC13B, UNG, UQCC3, UQCRC2, USHBP1, USP14, USP46, USP54, VAMP3, VASN, VAT1, VEGFB, VGLL4,
VKORC1L1, VMA21, VOPP1, VPS28, VPS45, VSIG4, VWA1, VWA5A, VWA8, WBP1, WDHD1, WDR19, WDR54, WDSUB1, WFIKKN1, WFS1, WNK2, WNK4, WRN, WSCD2, WWOX, WWP1, WWTR1, XPNPEP2, XPOT,
XRCC1, XRCC5, XYLB, XYLT2, YBEY, ZBED5, ZBTB38, ZBTB4, ZC2HC1A, ZC3H6, ZC3H7B, ZDHHC1, ZDHHC15, ZDHHC6, ZFHX2, ZFP1, ZFP62, ZFYVE19, ZGRF1, ZMAT3, ZMPSTE24, ZMYM3, ZMYM4, ZNF219, ZNF23,
ZNF248, ZNF25, ZNF3, ZNF32, ZNF358, ZNF362, ZNF367, ZNF398, ZNF420, ZNF48, ZNF512, ZNF532, ZNF575, ZNF652, ZNF664, ZNF689, ZNF696, ZNF770, ZNF775, ZNF786, ZNHIT1
